Organism: Homo sapiens
Source: Gene Ontology annotations
Aspect: biological process
Evidence codes: IEA electronic annotation; TAS traceable author statement

Genes annotated directly (3):
- FUT1 (fucosyltransferase 1 (H blood group)): involved in, IEA
- ST6GALNAC3 (ST6 N-acetylgalactosaminide alpha-2,6-sialyltransferase 3): involved in, IEA
- ST6GALNAC4 (ST6 N-acetylgalactosaminide alpha-2,6-sialyltransferase 4): involved in, TAS PMID:10207017; IEA

Further genes annotated to more specific terms (108):
ST8SIA1, B3GNT5, PIGQ, PLEKHA8, PIGM, CLN6, CERS2, ST8SIA3, MPPE1, PIGY, GPAA1, ST3GAL3, GAL3ST3, PIGV, B3GALT1, FUT9, TM9SF2, NEU2, GAL3ST2, ENPP7, DPM2, PIGW, ST3GAL2, HEXA, GLA,
ST6GALNAC5, FA2H, ST8SIA6, PIGO, GAL3ST4, M6PR, GBA1, PIGX, GBGT1, PIGS, A3GALT2, ST3GAL1, GLB1, PIGA, ST6GALNAC6, SMPD1, PIGH, DPM1, SUMF2, NAGA, PIGB, B3GALT2, SCCPDH, PIGK, ARV1,
SCARB2, PIGT, KDSR, ST3GAL4, SPTLC1, PIGN, B3GALNT1, PIGG, PIGZ, PGAP3, B4GALNT1, DPM3, DEGS1, ST3GAL6, FUCA1, B4GALT6, FUT2, PIGL, SUMF1, PIGF, UGCG, SPTSSA, ST8SIA5, GM2A, FUT6,
GAL3ST1, PSAP, GBA2, PNLIPRP2, SPTLC2, NEU3, PIGC, A4GALT, NEU1, HEXB, ST8SIA2, ST3GAL5, PIGU, ABCA2, B4GALT5, ARSA, ST8SIA4, PGAP4, GALC, UGT8, SLC30A5, PIGP, CERK, PGAP2, LCT,
B4GALT3, B3GALT4, FUT4, NEU4, GBA3, B4GALT4, CWH43, LARGE1

GO term: glycolipid metabolic process
The chemical reactions and pathways involving glycolipids, a class of 1,2-di-O-acylglycerols joined at oxygen 3 by a glycosidic linkage to a carbohydrate part (usually a mono-, di- or tri-saccharide). Some substances classified as bacterial glycolipids have the sugar group acylated by one or more fatty acids and the glycerol group may be absent.
Identifier: GO:0006664
Synonyms: glycolipid metabolism
Parent terms: is a liposaccharide metabolic process
Child terms with annotated genes: GPI anchor metabolic process (31); glycosphingolipid metabolic process (68); glycolipid biosynthetic process (83); galactolipid metabolic process (7); glycolipid catabolic process (25)
